Compound: AGN-PC-0JHFVD
Species: Homo sapiens
Database: DSigDB
Evidence: text mining of abstracts

Genes named with it (191):
- MYD88: PMID 23321251, 22306056, 24106612, 23845800, 23355535, 24509637
- SULT2A1: PMID 24958984, 21208658, 23190502, 21738824, 24547751, 21865343
- SH2D1A: PMID 20965956, 22734903, 19903677, 21541208, 24691277, 24691277
- ROCK1: PMID 19906035, 19925869, 24605681, 20507624, 21074276, 21074276
- CD22: PMID 21405019, 20200274, 20172905, 21398610, 24923113, 21799861
- STAT3: PMID 23727458, 22075701, 24637363, 22976953, 21160047, 24218138
- SYF2: PMID 22129077, 24489342, 21454308, 23075462, 19933783, 24489145
- PLXNA3: PMID 22918992, 21537094, 21428852, 23214196, 21839587, 21291540
- APOBEC3B: PMID 21148037, 21593434, 23690468, 22992148, 21700883, 21804022
- PF4V1: PMID 20959660, 20959660, 24816371, 24816371, 21316987, 22718864
- PAX5: PMID 21784159, 21343609, 20953163, 21572028, 23576560, 23425357
- TG: PMID 24680671, 22471278, 22730531, 24021785, 22126669, 24517196
- IFNA1: PMID 21299352, 23533445, 22723962, 22243898, 20497960, 21078394
- CD19 (CD19 molecule): PMID 22009734, 23499492, 22820757, 24954638, 21279725, 23547216
- ITGA4: PMID 23439578, 20923969, 21415268, 23190502, 22070824, 21865343
- PALS2: PMID 23391835, 21811645, 21441688, 24116957, 23781967, 20015874
- SLC25A16 (solute carrier family 25 member 16): PMID 23220106, 22562054, 23727911, 22863934, 23070762, 21223988
- IL21R: PMID 23804710, 20826721, 22976953, 23176102, 23176102, 24218138
- IL33: PMID 21239718, 24115031, 22985345, 20682660, 20682660, 24068673
- PRDM1: PMID 23861249, 21216292, 24258913, 23690468, 23897025, 23897025
- DR1: PMID 20405181, 22109637, 24003720, 19920092, 20211906, 20191588
- FCRL4: PMID 24167131, 22366350, 21529287, 23742757, 23837985, 21149418
- F3: PMID 21687651, 24657725, 23812551, 24383845, 21762173, 22744299
- IRF4: PMID 21061433, 23205858, 23149704, 23149704, 21700336, 22198952
- HPD: PMID 22234263, 24426312, 21199899, 23137661, 23954270, 23727049
- IL10: PMID 20810984, 20127276, 23318105, 22412197, 23396472, 21383247
- MRC1: PMID 22066292, 25027089, 23273235, 23748389, 24426272, 24694256
- ASPA: PMID 20075710, 23481211, 23769463, 24486634, 21299353, 24175013
- INS: PMID 21777261, 21244333, 20610644, 21596821, 21515841, 20416262
- CDR3: PMID 20488795, 22140260, 24013071, 24062742, 24760047, 22978666
- LYZ: PMID 24412437, 20883792, 20955799, 23274158, 22766099, 22465361
- NONO (non-POU domain containing octamer binding): PMID 23226314, 23945090, 20967199, 21270336, 21270336, 21270336
- IL7: PMID 21343609, 21873520, 22421134, 19788396, 20109461, 23419935
- IL4: PMID 20953384, 22184721, 21299352, 22572380, 22366406, 23776171
- VIM: PMID 22129077, 19920092, 24978037, 22124591, 24839444, 21062853
- SLC17A5: PMID 23547450, 24634927, 21161445, 20444644, 22347734, 24669596
- IGLL2P: PMID 21465770, 25013756, 22895612, 23297644, 21393868, 22259000
- CASP3: PMID 21123737, 20646348, 24455705, 22139584, 23193212, 20645409
- GPX1: PMID 20147497, 22991539, 21091547, 23800344, 20486764, 24292191
- BLNK: PMID 20875075, 20861326, 22232667, 24223825, 23727458, 21471092
- TNF: PMID 20188888, 22077222, 20823571, 23251213, 24082070, 19951375
- NELFCD (negative elongation factor complex member C/D): PMID 20333400, 21562051, 22035258, 23962742, 21334302, 21634238
- TNFRSF13C: PMID 22028296, 20861359, 22426131, 21416917, 22588026, 22391142
- BTG3: PMID 22461897, 22575064, 24741342, 23937019, 22137445, 21905502
- TNFSF13: PMID 23118916, 22387304, 21841131, 19743503, 21980444, 22212434
- MTR: PMID 22183938, 23730884, 23318105, 21574116, 23465600, 21965422
- CXCL13: PMID 20621566, 21087629, 23469311, 22815865, 23369533, 22591862
- HP: PMID 20398209, 20398209, 24134760, 24330714, 23462620, 22032377
- VEGFA: PMID 22896002, 23193212, 20666680, 21378270, 20412527, 24195514
- CCL5: PMID 21715689, 23000264, 21921047, 23302887, 23717702, 22750227
- RAG1: PMID 23291253, 22796426, 24080084, 23965619, 23940276, 20832474
- PGAP1: PMID 20533385, 24928995, 21415268, 20050331, 23668209, 22031474
- IL18: PMID 23407120, 21645320, 22135456, 21536791, 21536791, 24754511
- ACKR5: PMID 24523146, 24748495, 23910993, 23910993, 22334337, 20212343
- TACR2: PMID 25048780, 20401525, 22573399, 21651727, 23954894, 20226738
- XBP1P1: PMID 20044139, 20208012, 20876536, 23678173, 24242955, 22976953
- TLR3: PMID 24426312, 20051250, 21798884, 24489237, 21422704, 21092115
- IL18R1: PMID 24778443, 21554263, 23135975, 21975847, 23836062, 23836062
- ERBB2 (erb-b2 receptor tyrosine kinase 2): PMID 22990667, 23383575, 19778339, 24870377, 23266097, 24517196
- NLK: PMID 22910193, 21777436, 22275304, 21394428, 21558618, 22324785
- IGFBP1: PMID 23383976, 22400116, 22400116, 22390895, 22708361, 25061707
- CD24: PMID 21041728, 24996822, 24928995, 22347448, 19562339, 20839337
- IL27: PMID 20036332, 24778443, 22204818, 23746054, 21651860, 22938100
- MYC: PMID 23690468, 24550291, 22086413, 24705344, 23995111, 23995111
- CD2: PMID 22953734, 23641811, 23472027, 22228568, 25050272, 21955736
- CD40: PMID 20702590, 20226693, 24935931, 24989298, 21146628, 21873522
- TNFRSF13B: PMID 22477523, 24954638, 23274802, 19743503, 20851686, 21416917
- NCAM1: PMID 23927993, 22018048, 22834951, 21393949, 23425357, 24711260
- ITGB2: PMID 23604227, 23718659, 23804710, 21223987, 22727562, 21272942
- KRT6B (keratin 6B): PMID 20470827, 20682883, 21341161, 24747585, 21299357, 21676356
- CD4: PMID 20484735, 20162549, 20410284, 22412197, 21393456, 22997983
- CD55 (CD55 molecule (Cromer blood group)): PMID 20036278, 20488561, 20557949, 21041728, 22820757, 21269698
- CD86: PMID 22110167, 23727458, 21205887, 23026443, 22816666, 20525218
- IL31RA: PMID 22635238, 20390118, 21342144, 22019907, 20216125, 21423032
- FOXP3: PMID 22006563, 24872190, 24489145, 21984700, 25055034, 20650610
- DNMT1: PMID 21220451, 24205735, 21698210, 21450826, 23379434, 23661491
- PHETA1 (PH domain containing endocytic trafficking adaptor 1): PMID 24465820, 25058149, 24166046, 23800619, 21353274, 21328376
- BCR: PMID 20226693, 22048769, 22140260, 20207998, 23565274, 24899507
- MAPK3: PMID 23460614, 23550036, 20971954, 22086413, 23087912, 23954894
- IL13: PMID 21892786, 21560491, 24913108, 22611409, 20706659, 20500666
- GUSB (glucuronidase beta): PMID 23805453, 20542544, 21777436, 21845968, 22195993, 20377996
- TBCC: PMID 20810840, 24470561, 20455468, 24480059, 22183454, 20404453
- IL1B: PMID 21604534, 21604534, 23785824, 20404271, 20589530, 21246829
- PLCB4: PMID 19897339, 22798266, 22955798, 23395584, 22334266, 23984162
- SSB (small RNA binding exonuclease protection factor La): PMID 23578551, 22838636, 19897339, 22798266, 19968664, 22864236
- HSPD1: PMID 22658927, 20233685, 21051851, 24312270, 24312270, 22048869
- IL3: PMID 24335105, 24335105, 24335105, 19788396, 20500666, 21497040
- IGH: PMID 23299887, 20488795, 23565274, 21676244, 21804022, 21233831
- GINS1: PMID 20602854, 20875116, 20875116, 21398610, 22135456, 20525218
- TLR9: PMID 23251529, 22960279, 23087177, 24378677, 21977996, 23636665
- ICAM1: PMID 21757156, 23469311, 20212343, 23352962, 21589878, 21589878
- IL2RB: PMID 21921047, 21941578, 20650610, 20826721, 21528752, 23163128
- ATP1A3: PMID 23746239, 24321079, 22387453, 21287531, 24616512, 23355206
- ISYNA1: PMID 24175013, 21584233, 22382518, 24951820, 20453164, 23935397
- PTPRC: PMID 23088857, 20220117, 19951957, 21129277, 21223987, 21261439
- AURKB (aurora kinase B): PMID 23604227, 20149596, 23982978, 24824349, 24077590, 22961721
- IL6R: PMID 23529913, 23529913, 22767489, 21245574, 24591377, 23562586
- ADA: PMID 24227137, 21827863, 23282494, 24506932, 23819319, 22508441
- TLR4: PMID 22421135, 23562157, 23078905, 22582345, 22973560, 21903760
- IL5: PMID 20561085, 20561085, 23711860, 23665009, 21992445, 21813042
- BCL6 (BCL6 transcription repressor): PMID 21216292, 24979783, 22955923, 21572028, 24965774, 23209284
- CR1: PMID 21269698, 24636730, 22888138, 22216291, 22848677, 21528752
- TLR7: PMID 24727075, 24727075, 20149596, 21977996, 23636665, 21859955
- DIANPH: PMID 24876663, 24252392, 22078636, 20461433, 22422490, 22022085
- IGLL1 (immunoglobulin lambda like polypeptide 1): PMID 20380850, 20332712, 23465600, 24183918, 21628072, 21777436
- IL2: PMID 19944172, 20953384, 21299352, 23388482, 22855480, 23193368
- GCK: PMID 20890851, 24367138, 23656246, 20234115, 23362327, 22349599
- IL6: PMID 22077222, 21223988, 23478250, 23086479, 22184721, 20082754
- SOD1: PMID 23883580, 24365749, 23261510, 22362640, 22585415, 23322975
- PPARG: PMID 19633845, 22748598, 21873790, 23931795, 22027351, 20608898
- CD53: PMID 21704103, 20433835, 21455621, 23245714, 24850956, 20573069
- CD44: PMID 24250831, 22272243, 23190502, 22070824, 23707547, 21865343
- ABCA1: PMID 23460614, 23386848, 21839726, 23477935, 23150660, 23556003
- CIC: PMID 20427899, 23888817, 22971892, 22299289, 23255139, 21038706
- IL2RG: PMID 20534026, 24506932, 21721379, 23590417, 20547827, 20547827
- EVA1C (eva-1 homolog C): PMID 20361872, 20455468, 23885266, 22510831, 21382040, 22885363
- AHR: PMID 20702590, 22572380, 21272611, 23532474, 21296099, 23499943
- IRF6: PMID 21035505, 21900180, 21849675, 22311085, 21128797, 21035192
- IL15: PMID 22879385, 22879385, 19457570, 23072591, 20217285, 22750227
- CDCA7L: PMID 24489342, 24683192, 19735672, 21352253, 22944472, 21050041
- CSF3: PMID 20462096, 21560117, 21921047, 21536791, 21744324, 23717702
- CD68: PMID 24824349, 21738824, 22238605, 21528752, 21225130, 21423007
- ABO: PMID 20067562, 21341385, 23798212, 21729575, 20353831, 20561450
- BTK (Bruton tyrosine kinase): PMID 24899507, 23820392, 23954894, 20574453, 24074005, 23719297
- IL25: PMID 21897376, 23578551, 23169140, 20133206, 23384943, 22075701
- TRAPPC9: PMID 20816805, 23063539, 22711919, 22137347, 21969904, 23696894
- BCL2: PMID 20861359, 22607703, 22961721, 21733082, 23149704, 24705344
- CD27: PMID 23243153, 24603894, 20388070, 20378010, 21977996, 21841131
- AHI1: PMID 20116328, 21471314, 24755361, 23623690, 22585718, 23716702
- IFNA17: PMID 23380390, 19896295, 23302887, 19949077, 20190469, 21814611
- PR@: PMID 24004667, 23805453, 24778699, 21454214, 24637363, 24955966
- PITX1: PMID 20803032, 22575064, 20542571, 21246364, 24866490, 20364588
- TM9SF1: PMID 20074081, 23266401, 21151564, 23284710, 23856596, 24386119
- NDUFA2: PMID 23548102, 20559035, 23717702, 20608916, 20608916, 22070824
- SELL: PMID 23250041, 22151542, 23190502, 24616512, 21073611, 24548420
- MRPL23 (mitochondrial ribosomal protein L23): PMID 24510674, 23087177, 23087177, 21195478, 21984700, 24182347
- EREG: PMID 23774928, 23937019, 22111841, 23125511, 20056091, 19095696
- IGHV3-16 (immunoglobulin heavy variable 3-16 (non-functional)): PMID 21233831, 24464682, 19733587, 24240110, 24240110, 23606709
- CXCL10: PMID 23469311, 24423719, 24748495, 23000264, 22815865, 23369533
- FCGR2B: PMID 21114655, 20036278, 20488561, 20557949, 21564078, 21564078
- CYREN: PMID 23355353, 22222856, 24477289, 23995271, 20924690, 23843402
- IGKV3-31: PMID 20970457, 22338230, 23707400, 23535205, 22050722, 24688514
- EMCN (endomucin): PMID 22990667, 20637761, 20564034, 21956693, 25003133, 19816690
- PIGR: PMID 20105666, 23732846, 21471092, 21831758, 22022593, 22865203
- TTR: PMID 23812551, 24648510, 22788925, 24809408, 21135704, 20923953
- CD8A: PMID 24021055, 21134463, 21216292, 22412197, 22858638, 23306092
- MRO: PMID 23251529, 20817869, 22961721, 23072591, 23285191, 21865343
- ASRGL1: PMID 23207338, 24025137, 23557668, 22023795, 21645440, 22269698
- REG3A: PMID 23466609, 23804710, 24398830, 23231745, 23770243, 23770243
- CXCR5: PMID 21450903, 21984700, 23176102, 24187103, 24489332, 21865343
- CD40LG: PMID 23256948, 23727458, 24989298, 21898485, 24308834, 22909135
- LDHA: PMID 20573304, 24040482, 21299353, 20887211, 20444644, 24134760
- ALB: PMID 19997988, 21476143, 21248330, 24634927, 23812551, 21886979
- CD79A (CD79a molecule): PMID 23251529, 22084235, 20817869, 23205858, 21084098, 23927993
- MAG: PMID 20124206, 21621858, 20157027, 23452770, 20940626, 20236302
- APOB: PMID 20152239, 21404224, 21821825, 23122790, 23995232, 22079685
- DDR2: PMID 20651930, 21851009, 23042117, 21208658, 22798664, 24116744
- TP53: PMID 21415268, 20483782, 23608884, 21269511, 23040404, 20676811
- HBB: PMID 23030438, 24300781, 20561450, 20634526, 22987735, 23571075
- FCGR3A: PMID 22077526, 24981333, 19951957, 21463331, 21564078, 22675200
- C4A: PMID 25015832, 23958924, 20965956, 20667861, 19997064, 23434433
- PRDX2: PMID 22580209, 22850293, 21123166, 20971954, 21721002, 22944302
- ACSM3: PMID 21426769, 22266418, 22531929, 25061754, 23941759, 23717702
- FCER2: PMID 22046570, 22662007, 20226487, 22613791, 22208453, 24365380
- OPTN: PMID 21824142, 22341800, 24821425, 24001581, 24161760, 24834153
- EFEMP2: PMID 20445267, 21157341, 20004473, 24721287, 22222856, 22129077
- SPN: PMID 22613599, 24760891, 22171268, 20676680, 23707547, 22333190
- F9: PMID 22349599, 22555404, 21298269, 24342537, 23254928, 20572083
- AQP4: PMID 20184532, 20184532, 22363840, 23881468, 23881468, 20463974
- CNR2: PMID 22048769, 22048769, 22912445, 22542245, 24870806, 24870806
- MYOM2: PMID 20616660, 20236302, 20420179, 21544856, 23222884, 24461807
- GRDX: PMID 21070480, 24315580, 19726417, 21159581, 21811785, 21896416
- CFH: PMID 22384662, 23541680, 22305963, 23995232, 20734203, 20734203
- RHO: PMID 22432720, 21511536, 24474273, 19963075, 20102350, 22199250
- FN1: PMID 23595502, 23654318, 22268030, 24410875, 22676802, 21462438
- TLR2: PMID 22973560, 21903760, 23226314, 23556003, 24797722, 22717081
- VCAM1: PMID 19788396, 23469311, 22151542, 20212343, 23352962, 22233512
- EPHB2 (EPH receptor B2): PMID 20207998, 23776171, 23460614, 22086413, 21195478, 24282294
- IL12B: PMID 24349316, 23665009, 21078394, 23041507, 20621117, 21145044
- FCMR (Fc mu receptor): PMID 24250831, 24250831, 21908732, 21908732, 24398517, 23359703
- ERVW-1: PMID 20550431, 21142448, 24141089, 22484761, 23940276, 20208001
- MPO: PMID 24412437, 23010058, 23603147, 23791862, 21767651, 24937805
- VWF: PMID 22896002, 23993255, 22748598, 22754876, 23903009, 19804471
- SAA1: PMID 22341800, 24815344, 24561127, 21830025, 24051344, 23261502
- IL2RA: PMID 23071634, 22384859, 21450826, 21129277, 22151542, 21468362
- CSF2: PMID 20704763, 24821911, 22764310, 22406491, 24247068, 20538349
- GGT2P: PMID 21415268, 22626801, 20205283, 21309928, 24557978, 22259000
- SDC1: PMID 21454203, 24734034, 22009734, 24082070, 22414555, 21841131
- SLC7A1: PMID 23883580, 23261510, 23847456, 21755238, 22585415, 23322975
- IFNG: PMID 21770797, 23915213, 23533445, 24765694, 21446355, 19364375
- TMED1: PMID 21343609, 23604227, 20220117, 20110936, 21450903, 24928995
